Organism: Mus musculus
Source: Gene Ontology annotations
Aspect: molecular function
Evidence codes: IBA biological aspect of ancestor; ISO sequence orthology; ISS sequence or structural similarity

Genes annotated directly (1):
- Slc6a14 (solute carrier family 6 (neurotransmitter transporter), member 14): enables, ISS; IBA; ISO

GO term: neutral, basic amino acid:sodium:chloride symporter activity
Enables the transfer of a solute or solutes from one side of a membrane to the other according to the reaction: neutral/basic amino acid(out) + Na+(out) + Cl-(out) = neutral/basic amino acid(in) + Na+(in) + Cl-(in).
Identifier: GO:0015374
Parent terms: is a amino acid:sodium symporter activity
